GO term: Lsm1-7-Pat1 complex
Species: Dictyostelium discoideum
Database: Gene Ontology annotations
Description: A conserved, heteroheptameric, cytoplasmic protein complex composed of Lsm1, Lsm2, Lsm3, Lsm4, Lsm5, Lsm6, Lsm7, and Pat1, or orthologs thereof, that shows a strong binding preference for oligoadenylated RNAs over polyadenylated RNAs. May bind further associated proteins. Facilitates the deadenylation-dependent decapping of mRNA in the P-body thereby regulating mRNA decay and subsequent degradation by the 5' to 3' pathway.
Identifier: GO:1990726
Parent terms: is a Sm-like protein family complex
Aspect: cellular component
Evidence codes: IBA biological aspect of ancestor

Genes annotated directly: part of, IBA (6):
lsm7, lsm3, lsm5, lsm2, DDB_G0289453, lsm1
